Set: SLC39A14
Species: Homo sapiens
Database: Harmonizome dataset Pathway Commons Protein-Protein Interactions
Description: solute carrier family 39 (zinc transporter), member 14. Zinc is an essential cofactor for hundreds of enzymes. It is involved in protein, nucleic acid, carbohydrate, and lipid metabolism, as well as in the control of gene transcription, growth, development, and differentiation. SLC39A14 belongs to a subfamily of proteins that show structural characteristics of zinc transporters (Taylor and Nicholson, 2003 [PubMed 12659941]).[supplied by OMIM, Mar 2008] (NCBI Entrez Gene Database, 23516)
Link: http://www.ncbi.nlm.nih.gov/gene/23516
Set type: interacting protein
Association: protein-protein associations from low-throughput or high-throughput protein-protein interaction data
Measurement: association by data aggregation

Genes (25):
CCDC47 NPC1 ABCC1 YIPF5 TBK1 ACSL3 CNNM3 SEC61A1 STT3A ELAVL1 NRF1 HM13 GLMN DDOST UBC CLPTM1L ADRB2 SURF4 STING1 TMEM259 LTN1 IRAK1 MBOAT7 SGPL1 STT3B
